# FOXD4L3 (forkhead box D4 like 3)

Organism: Homo sapiens
Source: ChEA3 tissue library, breast
Content: genes co-expressed with the factor in samples of this tissue

Co-expressed genes (300):
RP11-142L1.3, CTD-2355J17.2, RP11-123C5.5, WFDC1, TRPC5, RP11-434J24.2, PLCE1P1, RP11-572H4.1, CTD-2057J6.1, AC139712.2, RP11-48B3.2, CTC-457E21.7, MTCO1P49, COPS5P1, OR52B3P, ZNF123P, ASS1P11, MTND2P7, AC073143.1, RP11-678D18.1, CLDND2, RP11-413E6.2, OR2F2, NENFP1, RP11-63E5.1,
RP11-80I15.1, RP11-577N1.2, GAL3ST3, RP11-14C10.2, HNRNPABP1, RPS6P12, OR4K1, RP11-12D5.2, JKAMPP1, CICP8, PHB1P17, ARL13A, RP11-79L9.2, AF241726.2, FAM90A8, RP11-655M14.14, POU3F4, OR4A11P, RP11-540B6.2, RP11-170N16.1, SIGLECL1, RP11-622C24.1, RP11-83M16.1, RP3-378P9.1, FAM90A25P,
IGHVII-65-1, RPL35AP, OR55B1P, RP11-366M4.17, SETP6, RP11-114M5.3, NPRL2, KCNJ13, AC006133.7, RP3-380C13.2, RP11-748L13.2, SOD1P2, RHOXF2B, ALPG, VSIG8, RP11-598O8.1, TEX38, OR5M9, AVPR1B, LLNLR-271C9.1, RP11-19P22.7, TCP10L2, SLC39A2, ACTRT2, ITK,
PRSS54, RP3-378P9.2, EIF4A2P5, TATDN2, RP11-107P7.1, RSL24D1P5, GAS2L1P2, CTC-360J11.4, NPHS2, CH17-128G5.1, SETP20, RP4-663N10.2, TEX13C, LDLRAD1, FAM47DP, DNAJB5, ST13P12, RP11-435I3.1, OR1J4, RPL23AP34, IGKV2D-19, PRDX3P1, RPL7P46, ARIH2, RP11-435F13.2,
CDC42P4, PYHIN5P, RP11-11M20.2, ST13P10, AZGP1P2, EPO, TCP10L, SLC22A24, U82671.8, C16orf46, OR5W2, TRAV17, RP11-308D16.1, AC096579.13, CTC-303L1.1, RPL35AP3, CH25H, SMTNL2, ZNF80, ZNF575, RP11-66C24.1, RP11-476I15.6, AC127383.1, OLIG2, RPS8P3,
TCEA1P1, RP11-823P9.3, RP11-1O7.1, KRTAP5-6, NPIPA5, NOA1, PSMA2P1, RP11-180P8.5, OPN1MW, KRT82, RP11-640I15.2, RPL12P8, SLC5A9, AC005229.7, SNX29P1, RP11-456J20.2, IGHVII-49-1, CFAP73, CH507-236L23.4, MRPS36P5, OR56A5, TTC16, ARID3C, RP11-114M5.1, RP11-597A11.4,
RP11-218D6.3, OR10A6, FP325331.1, DPRXP4, RP11-39H3.1, KB-1683C8.1, RPL21P6, GXYLT1P1, CINP, PARP12, PPP1R2P6, EMC9, ZNF965P, CYCSP20, TBX20, PTPRH, SLITRK1, OR1D2, AC008427.2, MRPL2P1, DIS3L2P1, RPL31P41, STX8, KRABD2, CTC-471J1.10,
OR5G5P, CCNY, OR10S1, GAPDHP15, AC018463.5, ZSWIM5P2, TTC29, OR4C7P, TRBV9, BMS1P16, CNTN2, RP11-347H15.5, MRPL2, FAM90A28P, RP11-160C18.2, PRAMEF34P, DIRC3, CHD5, RP11-757O6.7, AXDND1, GH2, MARK2P10, ZIK1, ULK4P1, RP11-93O14.1,
SV2C, ACOXL, RP11-440I14.4, RP11-548K12.5, RP11-690C23.3, TCEAL7, FBXL9P, RP11-269M20.1, RPL7L1P13, EEF1GP5, OR5H3P, TRIM21, RP1-161C16.1, STYXL2, URGCP-MRPS24, RP11-490K7.4, HOXD3, HIGD1B, BUB3P1, CTBP2P1, PLCZ1, SYNE1, RP11-114H7.2, KATNBL1P4, RP11-486A14.1,
GAPDHP14, SLAMF7, FUT2BP, ZNF547, DRC11L, RP11-120J4.1, NFX1, MS4A4E, MAP6, GLYCAM1, RPLP1P6, AC002519.6, FMO11P, RP11-501C14.7, IGKV1D-17, TMEM239, KCNIP3, TOMM22, DRGX, RPS6P25, CTC-235G5.2, UBE2MP1, TIGD6, RP11-357G3.2, RPEP1,
HCK, RP11-690C23.5, BACC1, RP11-58A17.2, THSD7A, RP11-8J23.1, RPL5P9, CYP2W1, IL36B, WBP11P1, CLEC20A, ABCB11, RP11-114H24.2, RP1-202I21.3, FRG2, NF1P9, AC005336.5, CNPY1, ANKLE1, RPL7AP7, AP000949.1, CTD-3233P19.7, RP1-8B22.2, FAM90A20, ENPP7P1,
AC104306.1, KIAA2012, LAT, NBPF22P, AC097711.1, RP11-536C10.10, TNFSF12-TNFSF13, MTND1P6, PEBP1P3, OR13D3P, CDK11B, RPL35P5, TRPT1, CDRT15L2, MAGEB10, PAX7, STX18, NRTN, MBL1P, UTS2, RBM14-RBM4, HUNK, RP11-186O14.7, CHCHD3P1, DMAC2
